Organism: Homo sapiens
Source: Harmonizome dataset MotifMap Predicted Transcription Factor Targets
Set type: transcription factor
Association: target gene-transcription factor associations predicted using known transcription factor binding site motifs
Measurement: association by computational motif search

Genes (181):
ABCC5-AS1, ABHD16A, ACOT11, ADAM23, ADAMTS9, ADAMTSL1, ADGRG1, ADGRL2, ADORA1, AKAP1, AKIRIN1, ANK2, AP2A1, AR, ARHGAP23, ARHGAP24, ARID1A, ARID4A, ATP2B4, ATXN7L1, B3GALT2, B4GALT3, BCAP31, BCL11A, CA7,
CAPG, CASKIN2, CASZ1, CBFA2T2, CCDC25, CCDC9B, CHGA, CLDN2, CLTC, COA3, COL1A2, COL25A1, CREB5, CYP1A2, DGKD, DNAJB4, DUSP18, DUSP6, EDN1, EVA1C, FAM131A, FAM181A, FBXL9P, FER, FGF11,
FLJ40194, FOXA3, FOXJ1, FRMD4B, FYB2, GADD45A, GAPDH, GARIN1B, GCHFR, GDPD2, GJB4, GNG2, GPR119, GPX2, GULP1, HBP1, HIF3A, HIPK1, HOXA-AS3, HPS1, IFI44, IL10RB, IL1RAP, IL6, INSRR,
IQCF6, IVNS1ABP, JCHAIN, KAZALD1, KCNK2, KLF5, KRT42P, LINC00486, LINC02817, LMNA, LOC100505718, LOC285847, LRP1, LTBP4, MAPK3, MARCHF3, MBNL1, MFSD6, MIR184, MIR3158-1, MIR3158-2, MIR3661, MIR3919, MIR548AV, MIR5695,
MIR620, MLEC, MLF1, MOSPD1, MRPS18A, MSRB3, MTR, MUC1, MUM1, MYL11, MYO15B, MYO1B, MYO7A, NDUFAF1, NFE2L1, NFIA, NHSL3, NR1H4, NYX, PCDH9, PDGFA, PIK3R1, PIPOX, PLCB4, PLEKHA6,
PLS3, POU2F2, PPIL1, PPM1D, PRNT, PTMA, PTPN12, RAI1, RARA, REM2, RGN, RHOBTB2, ROR1, RTP1, SCOC, SDCCAG8, SEMA4C, SERPINB7, SFN, SGMS1, SHISA8, SLC26A11, SLC38A10, SLC5A6, SLC7A6,
SNORA28, SNORD111B, SNORD112, SOX2-OT, SPRED1, SUPT3H, SYT8, TAMM41, TBC1D21, TEF, TGIF1, TGIF2, TGIF2-RAB5IF, THRSP, THTPA, TM4SF1, TMCC2, TMEM131L, TRAF3IP2, TTYH3, TUFT1, UGT8, UNC13C, VARS1, VIM,
VWC2L, WBP4, WDFY3, XIRP2, ZMAT4, ZNF593

Gene list: TLX1::NFIC
